# TG(22:5(4Z,7Z,10Z,13Z,16Z)/22:5(7Z,10Z,13Z,16Z,19Z)/20:4(8Z,11Z,14Z,17Z))

Organism: Homo sapiens
Source: Harmonizome dataset HMDB Metabolites of Enzymes
Set type: metabolite
Association: protein-metabolite associations by manual literature curation
Measurement: association by literature curation

Genes (34):
APOA1, APOA4, APOA5, APOB, APOC3, APOE, CD36, CEL, CES1, CETP, CPT1A, CPT1B, CPT2, DGAT1, DGAT2, LIPA, LIPC, LIPE, LIPF, LIPG, LPL, MGLL, MOGAT1, MOGAT2, MOGAT3,
MTTP, P4HB, PLB1, PNLIP, PNLIPRP1, PNLIPRP2, PNPLA3, PNPLA4, SLC27A1

Link: http://www.hmdb.ca/metabolites/HMDB55128
